Organism: Homo sapiens
Source: DSigDB
Evidence: approved drug, PubChem bioassay activity

Targets (24):
- ABCB1 (ATP binding cassette subfamily B member 1): IC50 39.6 uM
- SLC47A1 (solute carrier family 47 member 1): IC50 0.08 uM; IC50 2.1 uM; IC50 4.4 uM
- SLCO1B3 (solute carrier organic anion transporter family member 1B3): IC50 4.4 uM
- CYP2B6 (cytochrome P450 family 2 subfamily B member 6): IC50 2.0 uM
- OPRK1 (opioid receptor kappa 1): IC50 13.655 uM
- SLCO1B1 (solute carrier organic anion transporter family member 1B1): IC50 1.3 uM
- KAT2A (lysine acetyltransferase 2A): Potency 28.1838 uM
- SLC47A2 (solute carrier family 47 member 2): IC50 4.4 uM; IC50 23.7 uM
- NR3C1 (nuclear receptor subfamily 3 group C member 1)
- SLCO2B1 (solute carrier organic anion transporter family member 2B1): IC50 6.1 uM
- VDR (vitamin D receptor): Potency 28.1838 uM
- NPSR1 (neuropeptide S receptor 1): Potency 12.5893 uM
- TDP1 (tyrosyl-DNA phosphodiesterase 1): Potency 16.7889 uM; Potency 21.136 uM
- CYP2C19 (cytochrome P450 family 2 subfamily C member 19): IC50 12.7 uM
- TBXAS1 (thromboxane A synthase 1): IC50 0.076 uM
- SLC22A1 (solute carrier family 22 member 1): IC50 33.9 uM
- CYP3A4 (cytochrome P450 family 3 subfamily A member 4): IC50 0.016 uM; IC50 0.05 uM; Ki 0.1 uM; IC50 0.1 uM
- CYP2C9 (cytochrome P450 family 2 subfamily C member 9): IC50 0.016 uM; IC50 4.9 uM
- AVPR1A (arginine vasopressin receptor 1A): IC50 12.416 uM
- CACNA1H (calcium voltage-gated channel subunit alpha1 H)
- TACR2 (tachykinin receptor 2): IC50 2.622 uM
- CYP2D6 (cytochrome P450 family 2 subfamily D member 6 (gene/pseudogene)): IC50 2.3 uM
- PPARG (peroxisome proliferator activated receptor gamma)
- SLC22A2 (solute carrier family 22 member 2): IC50 24.8 uM

Compound: ritonavir
